IL1RL1
Homo sapiens, miEAA, NPInter mature

microRNAs (8):
- hsa-miR-147a
- hsa-miR-216a-3p
- hsa-miR-2355-5p
- hsa-miR-30b-3p
- hsa-miR-492
- hsa-miR-524-3p
- hsa-miR-561-3p
- hsa-miR-584-5p
